PMC5393973-onc2016379x8.doc-0-MR NR3C2
Homo sapiens, Enrichr library Rummagene transcription factors

Study: PMC5393973
Set type: gene sets mined from supplementary tables of open-access papers
Resource: https://rummagene.com/

Genes (20):
- AMER1 (APC membrane recruitment protein 1)
- BARD1 (BRCA1 associated RING domain 1)
- EPHA5 (EPH receptor A5)
- EPHA7 (EPH receptor A7)
- ERBB2 (erb-b2 receptor tyrosine kinase 2)
- ERBB4 (erb-b2 receptor tyrosine kinase 4)
- FANCA (FA complementation group A)
- GATA3 (GATA binding protein 3)
- H1-2 (H1.2 linker histone, cluster member)
- IRS1 (insulin receptor substrate 1)
- MAP3K13 (mitogen-activated protein kinase kinase kinase 13)
- NBN (nibrin)
- NSD1 (nuclear receptor binding SET domain protein 1)
- PHOX2B (paired like homeobox 2B)
- PIK3CA (phosphatidylinositol-4,5-bisphosphate 3-kinase catalytic subunit alpha)
- POLD1 (DNA polymerase delta 1, catalytic subunit)
- PTPRD (protein tyrosine phosphatase receptor type D)
- SF3B1 (splicing factor 3b subunit 1)
- TBX3 (T-box transcription factor 3)
- ZFHX3 (zinc finger homeobox 3)
